Organism: Xenopus laevis
Source: Gene Ontology annotations
Aspect: biological process
Evidence codes: IEA electronic annotation

Genes annotated directly (3):
- xylt1.L (xylosyltransferase I L homeolog): acts upstream of or within, IEA
- xylt1.S (xylosyltransferase I S homeolog): acts upstream of or within, IEA
- xylt2.L (xylosyltransferase II L homeolog): acts upstream of or within, IEA

Further genes annotated to more specific terms (22):
- csgalnact1.S (chondroitin sulfate N-acetylgalactosaminyltransferase 1 S homeolog)
- extl3.S (exostosin like glycosyltransferase 3 S homeolog)
- b3gnt7.L (UDP-GlcNAc:betaGal beta-1,3-N-acetylglucosaminyltransferase 7 L homeolog)
- ext2.L (exostosin glycosyltransferase 2 L homeolog)
- glce.S (glucuronic acid epimerase S homeolog)
- glce.L (glucuronic acid epimerase L homeolog)
- hs3st1.S (heparan sulfate-glucosamine 3-sulfotransferase 1 S homeolog)
- chst3.L (carbohydrate (chondroitin 6) sulfotransferase 3 L homeolog)
- ext1.L (exostosin glycosyltransferase 1 L homeolog)
- hs3st1l.S (heparan sulfate-glucosamine 3-sulfotransferase 1 like S homeolog)
- ndst1.S (N-deacetylase/N-sulfotransferase (heparan glucosaminyl) 1 S homeolog)
- hs3st1l.L (heparan sulfate-glucosamine 3-sulfotransferase 1 like L homeolog)
- ndst4.S (N-deacetylase/N-sulfotransferase (heparan glucosaminyl) 4 S homeolog)
- hs3st1.L (heparan sulfate-glucosamine 3-sulfotransferase 1 L homeolog)
- ext2.S (exostosin glycosyltransferase 2 S homeolog)
- extl3.L (exostosin like glycosyltransferase 3 L homeolog)
- ndst1.L (N-deacetylase/N-sulfotransferase (heparan glucosaminyl) 1 L homeolog)
- ext1.S (exostosin glycosyltransferase 1 S homeolog)
- ndst2.L (N-deacetylase/N-sulfotransferase (heparan glucosaminyl) 2 L homeolog)
- csgalnact1.L (chondroitin sulfate N-acetylgalactosaminyltransferase 1 L homeolog)
- b3gnt7.S (UDP-GlcNAc:betaGal beta-1,3-N-acetylglucosaminyltransferase 7 S homeolog)
- csgalnact2.L (chondroitin sulfate N-acetylgalactosaminyltransferase 2 L homeolog)

GO term: proteoglycan biosynthetic process
The chemical reactions and pathways resulting in the formation of proteoglycans, any glycoprotein in which the carbohydrate units are glycosaminoglycans.
Identifier: GO:0030166
Synonyms: proteoglycan anabolism; proteoglycan biosynthesis; proteoglycan formation; proteoglycan synthesis
Parent terms: is a proteoglycan metabolic process; is a glycoprotein biosynthetic process
Child terms with annotated genes: heparan sulfate proteoglycan biosynthetic process (19); keratan sulfate proteoglycan biosynthetic process (2); chondroitin sulfate proteoglycan biosynthetic process (4)
